GOBP_ANTIGEN_PROCESSING_AND_PRESENTATION_OF_ENDOGENOUS_ANTIGEN
Mus musculus, MSigDB 2026.2.Mm, GO biological process

antigen processing and presentation of endogenous antigen

Exact source: GO:0019883

Members (28):
Tap1, H2-M3, H2-Q7, H2-T3, H2-Q10, H60c, Azgp1, H2-T23, B2m, H2-T24, Get3, Hfe, H2-M11, H2-M1, H2-M2, H2-K1, Atg5, Raet1d, Tap2, H2-M9, Cd1d1, Tapbp, H2-Q6, Raet1e, H60b,
H2-M10.1, Ide, H2-D1
